# longitudinal sarcoplasmic reticulum

Organism: Macaca mulatta
Source: Gene Ontology annotations
Aspect: cellular component
Evidence codes: IEA electronic annotation

The portion of the free sarcoplasmic reticulum consisting of longitudinal tubules that connect terminal cisternae.

Genes annotated directly (1):
- DHRS7C (dehydrogenase/reductase 7C): located in, IEA

Identifier: GO:0014801
Parent terms: is a cellular anatomical structure; part of sarcoplasmic reticulum
